# microtubule nucleation

Organism: Rattus norvegicus
Source: Gene Ontology annotations
Aspect: biological process
Evidence codes: IBA biological aspect of ancestor; IEA electronic annotation; ISO sequence orthology; ISS sequence or structural similarity; TAS traceable author statement

The process in which tubulin alpha-beta heterodimers begin aggregation to form an oligomeric tubulin structure (a microtubule seed). Microtubule nucleation is the initiating step in the formation of a microtubule in the absence of any existing microtubules ('de novo' microtubule formation).

Genes annotated directly (15):
- Clasp2 (cytoplasmic linker associated protein 2): involved in, ISS; ISO
- Tubgcp5 (tubulin gamma complex component 5): involved in, IEA; IBA; ISO
- Akap9 (A-kinase anchoring protein 9): involved in, IBA; ISO
- Golga2 (golgin A2): involved in, ISS; ISO
- Tubgcp3 (tubulin gamma complex component 3): involved in, IEA; IBA
- Csnk1d (casein kinase 1, delta): acts upstream of or within, ISO
- Tubgcp2 (tubulin gamma complex component 2): involved in, IEA
- Ndel1 (nudE neurodevelopment protein 1-like 1): involved in, IBA
- Tubgcp6 (tubulin gamma complex component 6): involved in, IEA; IBA; ISO
- Nde1 (nudE neurodevelopment protein 1): acts upstream of or within, ISO | involved in, IBA
- Tubg2 (tubulin, gamma 2): involved in, IEA; IBA
- Tubg1 (tubulin, gamma 1): involved in, TAS PMID:10470852; IEA; IBA
- Tpx2 (TPX2, microtubule nucleation factor): involved in, IEA; ISO
- Slain1 (SLAIN motif family, member 1): involved in, IBA
- Tubgcp4 (tubulin gamma complex component 4): involved in, IEA; IBA

Genes annotated directly: involved in, ISO (5):
- Ccdc57 (coiled-coil domain containing 57)
- Ccdc66 (coiled-coil domain containing 66)
- Clasp1 (cytoplasmic linker associated protein 1)
- Slain2 (SLAIN motif family, member 2)
- Ssna1 (SS nuclear autoantigen 1)

Further genes annotated to more specific terms (5):
Cep192, Cpap, Mzt1, Nin, Tppp

Identifier: GO:0007020
Parent terms: is a microtubule cytoskeleton organization; part of microtubule polymerization
Child terms with annotated genes: microtubule nucleation by microtubule organizing center (5)
